# CTNNBL1

Organism: Homo sapiens
Source: Enrichr library BioPlex 2017
Set type: proteins that physically interact with the named protein or belong to its complex
Resource: http://bioplex.hms.harvard.edu/

Genes (12):
- DUSP23 (dual specificity phosphatase 23)
- USP47 (ubiquitin specific peptidase 47)
- FGB (fibrinogen beta chain)
- PRPF19 (pre-mRNA processing factor 19)
- CYP1A1 (cytochrome P450 family 1 subfamily A member 1)
- ZNF394 (zinc finger protein 394)
- ZNF331 (zinc finger protein 331)
- HOXB5 (homeobox B5)
- THAP2 (THAP domain containing 2)
- CWC15 (CWC15 spliceosome associated protein)
- SNRNP27 (small nuclear ribonucleoprotein U4/U6.U5 subunit 27)
- CLEC3A (C-type lectin domain family 3 member A)
